morphogenesis of an epithelial sheet
Macaca mulatta, Gene Ontology annotations

The process in which the anatomical structures of an epithelial sheet are generated and organized. An epithelial sheet is a flat surface consisting of closely packed epithelial cells.

Identifier: GO:0002011
Parent terms: is a morphogenesis of an epithelium
Child terms with annotated genes: pericardium morphogenesis (5); closure of optic fissure (2); epiboly (20)
Aspect: biological process
Evidence codes: IBA biological aspect of ancestor; IEA electronic annotation

Genes annotated directly (3):
- LIN7C (lin-7 homolog C, crumbs cell polarity complex component): involved in, IEA
- ARHGAP12 (Rho GTPase activating protein 12): involved in, IEA
- PALS1 (protein associated with LIN7 1, MAGUK p55 family member): involved in, IBA; IEA

Further genes annotated to more specific terms (27):
ARHGAP35, PDCD10, TBX20, FLNA, ARHGAP24, RHOA, DDR1, PLET1, BMP7, RHOC, MMP12, NOTCH1, LRG1, ACVRL1, SOX11, ADAM17, CD44, CARMIL2, PDPN, FLRT3, DLL4, HBEGF, MEGF8, WNT7A, PHACTR4,
ITGA5, COL5A1
